# GLI1

Organism: Homo sapiens
Source: Harmonizome dataset Pathway Commons Protein-Protein Interactions
Set type: interacting protein
Association: protein-protein associations from low-throughput or high-throughput protein-protein interaction data
Measurement: association by data aggregation

GLI family zinc finger 1. This gene encodes a member of the Kruppel family of zinc finger proteins. The encoded transcription factor is activated by the sonic hedgehog signal transduction cascade and regulates stem cell proliferation. The activity and nuclear localization of this protein is negatively regulated by p53 in an inhibitory loop. Multiple transcript variants encoding different isoforms have been found for this gene. [provided by RefSeq, May 2009] (NCBI Entrez Gene Database, 2735)

Genes (67):
RBBP4, BTRC, INTU, DYNC2H1, RPS6KB1, RPGRIP1L, NUMB, GNAO1, SIN3B, PRKCI, GSK3B, GNAI2, TTC21B, STK36, FEM1B, IFT52, ZIC2, IFT122, VHL, CDK4, PTCH1, PRKACB, PRKAR2B, ZIC1, YWHAE,
SIN3A, CSNK1A1L, IFT57, HDAC3, SAP30, GNAI3, PRKAR2A, PRKACG, IFT172, SHH, OFD1, HDAC1, CSNK1E, IFT88, UBC, XBP1, RAI1, UBR5, RBBP7, PRKAR1B, GNAI1, PRKACA, MKS1, ARRB1, DYRK1A,
KIF7, ARRB2, SMO, KIF3A, SUFU, HDAC2, PRKAR1A, XPO1, ITCH, FUZ, SAP18, GNAZ, HDAC8, SKP1, CUL1, CSNK1A1, RBX1

Link: http://www.ncbi.nlm.nih.gov/gene/2735
